Organism: Mus musculus
Source: Enrichr library KOMP2 Mouse Phenotypes 2022
Set type: genes associated with a phenotype
Resource: https://www.mousephenotype.org/

Genes (17):
- Mmachc (methylmalonic aciduria cblC type, with homocystinuria)
- Cep135 (centrosomal protein 135)
- Tbc1d32 (TBC1 domain family, member 32)
- Sclt1 (sodium channel and clathrin linker 1)
- L3mbtl3 (L3MBTL3 histone methyl-lysine binding protein)
- Cdk20 (cyclin dependent kinase 20)
- Rab34 (RAB34, member RAS oncogene family)
- Ptov1 (prostate tumor over expressed gene 1)
- Fuz (fuzzy planar cell polarity protein)
- Axin2 (axin 2)
- Inpp5e (inositol polyphosphate-5-phosphatase E)
- Pcgf3 (polycomb group ring finger 3)
- Dzip1l (DAZ interacting protein 1-like)
- Ror2 (receptor tyrosine kinase-like orphan receptor 2)
- Togaram1 (TOG array regulator of axonemal microtubules 1)
- Tctn3 (tectonic family member 3)
- Rbm45 (RNA binding motif protein 45)

Gene list: Polydactyly (MP:0000562)
